Organism: Homo sapiens
Source: Enrichr library lncHUB lncRNA Co-Expression
Set type: genes whose expression correlates most with the named gene across public RNA-seq samples
Resource: https://amp.pharm.mssm.edu/lnchub/

Genes (100):
LINGO3 GAPT ARRDC5 AGO3 DOCK8 TMEM71 SPDYE16 ITGA4 LRRC37A GAB3 ATP8B4 MS4A4E SIRPB2 EBLN2 NAIP S100Z SPDYE2 CFAP58 ANKRD36B TET2 RAB44 HELB SLC22A16 CSF3R SPN
RFPL4AL1 ANKRD44 ZNF852 CLEC12A PIKFYVE SYNE3 SPDYE21 SPDYE8 MYO1F IKZF1 PIK3CG LYST RFX8 CCDC200 MIS18BP1 ANKRD36 TEC ZNF70 ARL17A FGF5 NPIPB5 RUNX2 PARVG NPIPB8 AGO4
KMT2D PEAK3 ARID1B LAIR1 EVI2B CLEC4C SPDYE9 TNRC6B NCKAP1L CARD8 BTBD18 RFPL4A GPR174 RGS18 NKTR BAZ2B SPDYE2B IRAK3 P2RY8 IL17RA CLEC12B WDFY2 DOCK2 OR1C1 FLT3
SPDYE1 CD33 ARL17B C11orf21 MACROH2A1 MPP4 MDM4 TSSK4 LRRC37A2 CNTRL ADGRE2 SPDYE5 TAS2R41 NPIPB9 RSKR FAM186B OGT ZEB2 ATG16L2 GOLGA8K SPDYE6 MPHOSPH9 S100PBP BIN2 NUTM2G

Gene list: RUNX2-AS1
